GO term: sodium channel complex
Species: Bos taurus
Database: Gene Ontology annotations
Description: An ion channel complex through which sodium ions pass.
Identifier: GO:0034706
Parent terms: is a cation channel complex
Child terms with annotated genes: voltage-gated sodium channel complex (15); kainate selective glutamate receptor complex (2)
Aspect: cellular component
Evidence codes: IBA biological aspect of ancestor; IEA electronic annotation; ISS sequence or structural similarity

Genes annotated directly (7):
- SCN5A (sodium voltage-gated channel alpha subunit 5): part of, IEA
- SCNN1G (sodium channel epithelial 1 subunit gamma): part of, IBA
- SCNN1B (sodium channel epithelial 1 subunit beta): part of, IEA; IBA
- UNC80 (unc-80 homolog, NALCN channel complex subunit): part of, IBA
- SCNN1A (sodium channel epithelial 1 subunit alpha): part of, ISS; IBA; IEA
- TRPM4 (transient receptor potential cation channel subfamily M member 4): part of, IEA
- SCN1A (sodium voltage-gated channel alpha subunit 1): part of, IEA

Further genes annotated to more specific terms (15):
- GRIK4 (glutamate ionotropic receptor kainate type subunit 4)
- GRIK5 (glutamate ionotropic receptor kainate type subunit 5)
- NALCN (sodium leak channel, non-selective)
- NALF1 (NALCN channel auxiliary factor 1)
- SCN10A (sodium voltage-gated channel alpha subunit 10)
- SCN11A (sodium voltage-gated channel alpha subunit 11)
- SCN1B (sodium voltage-gated channel beta subunit 1)
- SCN2A (sodium voltage-gated channel alpha subunit 2)
- SCN2B (sodium voltage-gated channel beta subunit 2)
- SCN3B (sodium voltage-gated channel beta subunit 3)
- SCN4A (sodium voltage-gated channel alpha subunit 4)
- SCN4B (sodium voltage-gated channel beta subunit 4)
- SCN7A (sodium voltage-gated channel alpha subunit 7)
- SCN8A (sodium voltage-gated channel alpha subunit 8)
- SCN9A (sodium voltage-gated channel alpha subunit 9)
